Shortened PR Interval (MP:0010511)
Mus musculus, Enrichr library KOMP2 Mouse Phenotypes 2022

Set type: genes associated with a phenotype
Resource: https://www.mousephenotype.org/

Genes (15):
- Ppig (peptidyl-prolyl isomerase G (cyclophilin G))
- Sorbs2 (sorbin and SH3 domain containing 2)
- Limd1 (LIM domains containing 1)
- C2cd2l (C2 calcium-dependent domain containing 2-like)
- Cyp4b1 (cytochrome P450, family 4, subfamily b, polypeptide 1)
- Cldn19 (claudin 19)
- Mrgprd (MAS-related GPR, member D)
- Gpbp1 (GC-rich promoter binding protein 1)
- Elmod1 (ELMO/CED-12 domain containing 1)
- Eri2 (exoribonuclease 2)
- Tmem256 (transmembrane protein 256)
- Sycp3 (synaptonemal complex protein 3)
- Gnl1 (guanine nucleotide binding protein-like 1)
- Gipc3 (GIPC PDZ domain containing family, member 3)
- Zdhhc5 (zinc finger, DHHC domain containing 5)
